Organism: Caenorhabditis elegans
Source: Alliance of Genome Resources disease annotations
Evidence codes: IEA electronic annotation

Associated genes (1):
- ads-1 (Alkyldihydroxyacetonephosphate synthase): implicated via orthology, IEA based on AGPS (Hsa)

Further genes annotated to more specific terms (3):
acl-7, fard-1, prx-5

Disease: rhizomelic chondrodysplasia punctata
A chondrodysplasia punctata that is characterized by disproportionately short stature primarily affecting the proximal parts of the extremities, a typical facial appearance including a broad nasal bridge, epicanthus, high-arched palate, dysplastic external ears, and micrognathia, congenital contractures, characteristic ocular involvement, dwarfism, and severe mental retardation with spasticity.
Identifier: DOID:2580
Synonyms: chondrodysplasia punctata, rhizomelic form; rhizomelic chondrodysplasia punctatas
Parent terms: is a autosomal recessive disease; is a chondrodysplasia punctata; is a peroxisomal disease
Child terms with annotated genes: rhizomelic chondrodysplasia punctate type 4 (1); rhizomelic chondrodysplasia punctata type 2 (1); rhizomelic chondrodysplasia punctata type 3 (1); rhizomelic chondrodysplasia punctata type 5 (1)
